Organism: Schizosaccharomyces pombe
Source: PomBase single-locus phenotype annotations

Genes whose perturbation gives this phenotype (4):
- alp7 (kinetochore-associated protein Alp7): alp7+ (wild_type, Overexpression, microscopy) PMID:14742702
- msd1 (microtubule-anchoring factor Msd1): msd1delta (deletion, microscopy) PMID:17486116
- nda3 (beta-1 tubulin): nda3-KM311 (amino_acid_mutation, Not assayed or wild type, microscopy) PMID:17036054
- vps4 (AAA family ATPase Vps4): vps4delta (deletion, microscopy) PMID:28242692

Further genes annotated to more specific terms (6):
- alp14 (microtubule polymerase alp14)
- cdc11 (SIN component scaffold protein cdc11)
- csi1 (protein Csi1)
- plo1 (Polo kinase Plo1)
- mal3 (microtubule-binding protein Mal3)
- kms2 (protein Kms2)

Phenotype: abnormal mitotic spindle pole body separation
A cellular process phenotype observed in the vegetative growth phase of the life cycle in which mitotic spindle pole body separation is abnormal. Spindle pole body separation is the process in which duplicated spindle pole bodies detach and migrate apart within the nuclear membrane.
Identifier: FYPO:0001733
Synonyms: abnormal mitotic SPB separation; abnormal spindle pole body separation during vegetative growth
Parent terms: is a abnormal cellular process during vegetative growth; is a abnormal mitotic cell cycle process
Child terms with annotated genes: abolished mitotic spindle pole body separation (4); delayed onset of mitotic spindle pole body separation (5)
